Gene set: cyclosporin A binding
Species: Homo sapiens
Database: Harmonizome dataset GO Molecular Function Annotations 2023
Description: Interacting selectively and non-covalently with cyclosporin A, a cyclic undecapeptide that contains several N-methylated and unusual amino acids. (Gene Ontology, GO_0016018)
Link: http://amigo.geneontology.org/amigo/term/GO:0016018
Set type: molecular function
Association: gene-molecular function associations from curated gene annotations
Measurement: association by literature curation

Genes (24):
PPIB, PPIAL4D, PPIH, PPIF, LOC105371242, RANBP2, PPIAL4F, PPWD1, PPIAL4E, PPIAL4C, PPIA, PPIG, PPIL6, PPIAL4G, PPIL1, PPP3CA, PPIL2, PPIAL4A, PPP3R1, PPID, NKTR, CWC27, PPIC, PPIE
